Synthesis of Leukotrienes (LT) and Eoxins (EX)
Homo sapiens, Harmonizome dataset Reactome Pathways

Link: http://www.reactome.org/PathwayBrowser/#/R-HSA-2142691
Set type: pathway
Association: protein-pathway associations from curated pathways
Measurement: association by literature curation

Genes (21):
ABCC1, ALOX15, ALOX5, ALOX5AP, CYP4A11, CYP4A22, CYP4B1, CYP4F11, CYP4F2, CYP4F22, CYP4F3, CYP4F8, DPEP1, DPEP2, DPEP3, GGT1, GGT5, LTA4H, LTC4S, MAPKAPK2, PTGR1
